# negative regulation of activated CD8-positive, alpha-beta T cell apoptotic process

Organism: Bos taurus
Source: Gene Ontology annotations
Aspect: biological process
Evidence codes: IEA electronic annotation

Any process that stops, prevents or reduces the frequency, rate or extent of activated CD8-positive, alpha-beta T cell apoptotic process.

Genes annotated directly (2):
- ARG2 (arginase 2): involved in, IEA
- ST3GAL1 (ST3 beta-galactoside alpha-2,3-sialyltransferase 1): involved in, IEA

Identifier: GO:1905403
Synonyms: down regulation of activated CD8-positive, alpha-beta T cell apoptotic process; down regulation of activated CD8-positive, alpha-beta T lymphocyte apoptotic process; down regulation of activated CD8-positive, alpha-beta T-cell apoptotic process; down regulation of activated CD8-positive, alpha-beta T-lymphocyte apoptotic process; down-regulation of activated CD8-positive, alpha-beta T cell apoptotic process; down-regulation of activated CD8-positive, alpha-beta T lymphocyte apoptotic process
Parent terms: is a negative regulation of T cell apoptotic process; is a regulation of activated CD8-positive, alpha-beta T cell apoptotic process
Regulates: negatively regulates activated CD8-positive, alpha-beta T cell apoptotic process
